Ino80 complex (GO:0031011)
Mus musculus, miEAA, GO Annotations indirect mature

microRNAs (13):
- mmu-miR-1192
- mmu-miR-17-5p
- mmu-miR-190a-5p
- mmu-miR-21a-5p
- mmu-miR-223-3p
- mmu-miR-29c-3p
- mmu-miR-340-5p
- mmu-miR-342-3p
- mmu-miR-377-3p
- mmu-miR-3965
- mmu-miR-425-5p
- mmu-miR-495-3p
- mmu-miR-5106
